Set: Cholic acid glucuronide
Species: Homo sapiens
Database: Harmonizome dataset HMDB Metabolites of Enzymes
Link: http://www.hmdb.ca/metabolites/HMDB02577
Set type: metabolite
Association: protein-metabolite associations by manual literature curation
Measurement: association by literature curation

Genes (18):
UGT1A10 UGT2B28 UGT2B4 UGT1A7 GUSB UGT1A1 UGT1A3 UGT1A5 UGT2B11 UGT1A6 UGT2B15 UGT2B17 UGT2A3 UGT2A1 UGT1A9 UGT2B7 UGT1A4 UGT1A8
